Gene list: APPBP2
Species: Homo sapiens
Database: Harmonizome dataset Pathway Commons Protein-Protein Interactions
Description: amyloid beta precursor protein (cytoplasmic tail) binding protein 2. The protein encoded by this gene interacts with microtubules and is functionally associated with beta-amyloid precursor protein transport and/or processing. The beta-amyloid precursor protein is a cell surface protein with signal-transducing properties, and it is thought to play a role in the pathogenesis of Alzheimer's disease. The encoded protein may be involved in regulating cell death. This gene has been found to be highly expressed in breast cancer. Alternative splicing results in multiple transcript variants. [provided by RefSeq, Sep 2013] (NCBI Entrez Gene Database, 10513)
Link: http://www.ncbi.nlm.nih.gov/gene/10513
Set type: interacting protein
Association: protein-protein associations from low-throughput or high-throughput protein-protein interaction data
Measurement: association by data aggregation

Genes (30):
- APP (amyloid beta precursor protein)
- AR (androgen receptor)
- CHMP5 (charged multivesicular body protein 5)
- CIBAR1 (CBY1 interacting BAR domain containing 1)
- CNTFR (ciliary neurotrophic factor receptor)
- COPS6 (COP9 signalosome subunit 6)
- CREB3 (cAMP responsive element binding protein 3)
- CUL2 (cullin 2)
- EID3 (EP300 interacting inhibitor of differentiation 3)
- ELOB (elongin B)
- ELOC (elongin C)
- FSTL1 (follistatin like 1)
- GP9 (glycoprotein IX platelet)
- KIF6 (kinesin family member 6)
- MLLT3 (MLLT3 super elongation complex subunit)
- MUL1 (mitochondrial E3 ubiquitin protein ligase 1)
- NFYA (nuclear transcription factor Y subunit alpha)
- PCSK5 (proprotein convertase subtilisin/kexin type 5)
- PI4KAP2 (phosphatidylinositol 4-kinase alpha pseudogene 2)
- RASSF5 (Ras association domain family member 5)
- RRS1 (regulator of ribosome synthesis 1)
- SCFD1 (sec1 family domain containing 1)
- SLC22A6 (solute carrier family 22 member 6)
- SLC33A2 (solute carrier family 33 member 2)
- SYT11 (synaptotagmin 11)
- TBL3 (transducin beta like 3)
- UBC (ubiquitin C)
- WDR24 (WD repeat domain 24)
- WNT5B (Wnt family member 5B)
- ZCCHC12 (zinc finger CCHC-type containing 12)
